Organism: Drosophila melanogaster
Source: FlyEnrichr library GO Biological Process GeneRIF
Set type: genes linked to the term through PubMed papers that mention both

Genes (12):
anchor, hh, Pld, Gbp1, mthl10, Actbeta, DopEcR, Dop1R2, yki, Tre1, nmo, pk

Gene list: G protein-coupled receptor signaling pathway (GO:0007186)
